inductive cell-cell signaling
Caenorhabditis elegans, Gene Ontology annotations

Signaling at short range between cells of different ancestry and developmental potential that results in one cell or group of cells effecting a developmental change in the other. This is often done by secretion of proteins by one cell which affects the neighboring cells and causes them to adopt a certain fate.

Identifier: GO:0031129
Synonyms: inductive cell-cell signalling
Parent terms: is a developmental induction
Aspect: biological process
Evidence codes: IMP mutant phenotype

Genes annotated directly (2):
- apx-1 (Anterior pharynx in excess protein 1;Delta-like protein;EGF-like domain-containing protein): involved in, IMP PMID:8674418
- lin-3 (EGF-like domain-containing protein;Protein lin-3): involved in, IMP PMID:1641037
